# abdominal 5 lateral adult muscle precursor cell

Organism: Drosophila melanogaster
Source: FlyBase phenotype annotations (phenotypic class, or the anatomical structure affected)

Any abdominal lateral adult muscle precursor cell (FBbt:00003243) that is part of some abdominal segment 5 (FBbt:00000026).

Genes whose perturbation gives this phenotype (2):
- numb (numb): numb<1> PMID:9428422; numb<1> PMID:9716535
- insc (inscuteable): insc<8> PMID:9428422

Identifier: FBbt:00003248
Synonyms: lateral adult muscle precursor cluster abdominal 5
Parent terms: is a abdominal lateral adult muscle precursor cell; part of abdominal segment 5
